Relations of Homo sapiens RRAD in curated interaction databases, through Pathway Commons

RRAD interacts with CALM1 (BioGRID/HPRD) [PMID 8810259, 9115241, 9677319]; CALM2 (BioGRID/HPRD) [PMID 8810259, 9115241, 9677319]; CALM3 (BioGRID/HPRD) [PMID 8810259, 9115241, 9677319]; CAMK2A (HPRD) [PMID 9115241]; CAMK2B (HPRD) [PMID 9115241]; CAMK2D (HPRD) [PMID 9115241]; CAMK2G (BioGRID/HPRD) [PMID 7876254, 9115241, 9677319]; CCDC141 (IntAct/BioGRID) [PMID 23414517]; CCNDBP1 (IntAct/BioGRID) [PMID 20460530]; CSNK2A1 (BioGRID/HPRD) [PMID 7876254, 9677319]; CSNK2B (BioGRID) [PMID 9677319]; DNAJC12 (BioGRID) [PMID 33961781]; EEA1 (BioGRID) [PMID 25313011]; EGFR (BioGRID) [PMID 25313011, 28065597]; MMP14 (IntAct/BioGRID) [PMID 21988832]; NME1 (BioGRID/HPRD) [PMID 10611312, 11280768]; PRKACA (BioGRID/HPRD) [PMID 7876254, 9677319]; PRKCA (BioGRID/HPRD) [PMID 7876254, 9677319]; PRKCB (HPRD) [PMID 7876254]; RNF216 (BioGRID) [PMID 33961781]; STAT3 (BioGRID) [PMID 25313011]; TP53 (IntAct/BioGRID) [PMID 34591612]; TPM2 (BioGRID/HPRD) [PMID 8557685]; YWHAZ (BioGRID/HPRD) [PMID 10441394].